Organism: Mus musculus
Source: miEAA, miRTarBase mature

microRNAs (7):
mmu-miR-150-5p, mmu-miR-291a-5p, mmu-miR-291b-5p, mmu-miR-3105-3p, mmu-miR-3473c, mmu-miR-5127, mmu-miR-532-3p

microRNA set: Grap
